neurodevelopmental disorder with seizures and gingival overgrowth
Homo sapiens, Rat Genome Database disease ontology annotations

A syndrome characterized by a variable phenotype primarily including seizures, gingival overgrowth, a prominent mandible or cherubism, and mental deterioration that has material basis in homozygous or compound heterozygous mutation in the TBC1D2B gene on chromosome 15q24. Other more variable features include coarse facial features, optic atrophy, sensorineural hearing loss, ataxia, hypotonia, delayed development or developmental regression, cerebellar or cerebral atrophy, and enlarged brain ventricles.

Identifier: DOID:0070651
Synonyms: NEDSGO
Parent terms: is a autosomal recessive disease; is a epilepsy; is a syndrome; is a gingival overgrowth; is a Neurodevelopmental Disorders
Evidence codes: IAGP association of genotype and phenotype

Genes annotated directly (1):
- TBC1D2B (TBC1 domain family member 2B): IAGP from ClinVar; IAGP from OMIM; IAGP from ClinVar PMID:25741868
